# normal telomere structure during vegetative growth

Organism: Schizosaccharomyces pombe
Source: PomBase single-locus phenotype annotations

A physical cellular phenotype observed in the vegetative growth phase of the life cycle in which chromosome structure is normal (i.e. indistinguishable from wild type) at the telomeric regions. Telomere structure refers to the position, shape, arrangement and connectivity of DNA and associated proteins in the telomeric region.

Genes whose perturbation gives this phenotype (1):
- tbf1 (DNA-binding factor Trf1): tbf1delta (deletion, Other) PMID:19074598

Further genes annotated to more specific terms (1):
- ssb1 (DNA replication factor A subunit Ssb1)

Identifier: FYPO:0002155
Synonyms: normal chromosome structure at telomere during vegetative growth; normal chromosome structure at telomeric region during vegetative growth; normal telomeric region structure during vegetative growth
Parent terms: is a normal subcellular component during vegetative growth; is a normal telomere structure
Child terms with annotated genes: normal telomere 3' overhang length during vegetative growth (1)
